GO term: Elg1 RFC-like complex
Species: Schizosaccharomyces pombe
Database: Gene Ontology annotations
Description: A pentameric replication factor C (RLC) complex, which unloads the DNA polymerase processivity factor proliferating cell nuclear antigen (PCNA) from chromatin and has roles in telomere length regulation and other aspects of genome stability. In Saccharomyces the subunits are known as Elg1p, Rfc2p, Rfc3p, Rfc4p, and Rfc5p.
Identifier: GO:0031391
Synonyms: Elg1-RFC; Elg1-RLC; RFC (Elg1)
Parent terms: is a catalytic complex; part of chromosome
Aspect: cellular component
Evidence codes: IBA biological aspect of ancestor; IDA direct assay; IEA electronic annotation; NAS non-traceable author statement

Genes annotated directly (5):
- elg1 (DNA replication factor C complex subunit Elg1): part of, IDA PMID:16040599; NAS PMID:16040599
- rfc2 (DNA replication factor C complex subunit Rfc2): part of, IDA PMID:16040599; NAS PMID:16040599; IEA
- rfc3 (DNA replication factor C complex subunit Rfc3): part of, IDA PMID:16040599; NAS PMID:16040599; IBA; IEA
- rfc4 (DNA replication factor C complex subunit Rfc4): part of, IDA PMID:16040599; NAS PMID:16040599; IBA; IEA
- rfc5 (DNA replication factor C complex subunit Rfc5): part of, IDA PMID:16040599; NAS PMID:16040599; IBA; IEA
